establishment or maintenance of cell polarity
Candida albicans SC5314, Gene Ontology annotations

Any cellular process that results in the specification, formation or maintenance of anisotropic intracellular organization or cell growth patterns.

Identifier: GO:0007163
Parent terms: is a cellular process
Child terms with annotated genes: establishment of cell polarity (30); maintenance of cell polarity (9); establishment or maintenance of cytoskeleton polarity (10); establishment or maintenance of bipolar cell polarity (1); establishment or maintenance of cell polarity regulating cell shape (6)
Aspect: biological process
Evidence codes: IBA biological aspect of ancestor; IEA electronic annotation; IGI genetic interaction; IMP mutant phenotype

Genes annotated directly (12):
- SOG2 (Sog2p): acts upstream of or within, IMP PMID:18843050
- HYM1 (Hym1p): acts upstream of or within, IMP PMID:18843050
- SEC15 (Rab GTPase-binding exocyst subunit): acts upstream of or within, IMP PMID:27225289
- MOB2 (Mob2p): acts upstream of or within, IMP PMID:18843050
- CLA4 (serine/threonine protein kinase): acts upstream of or within, IMP PMID:9259554
- KIC1 (putative serine/threonine protein kinase): acts upstream of or within, IMP PMID:18843050
- RSR1 (Ras family GTPase): acts upstream of or within, IMP PMID:9308185
- MYO2 (myosin 2): acts upstream of or within, IMP PMID:12583918; IEA
- CBK1 (serine/threonine protein kinase): acts upstream of or within, IMP PMID:18843050 | involved in, IBA
- BNI1 (formin): acts upstream of or within, IGI with CGD:CAL0001587 PMID:15914538; IMP PMID:15914538
- CAS4 (Cas4p): acts upstream of or within, IMP PMID:18843050
- BNR1 (Bnr1p): acts upstream of or within, IGI with CGD:CAL0001436 PMID:16215178

Genes annotated directly: acts upstream of or within, IEA (4):
- CKA1 (casein kinase 2 catalytic subunit)
- RHO3 (Rho family GTPase)
- RVS167 (amphiphysin)
- WAL1 (actin-binding protein)

Genes annotated directly: involved in, IBA (4):
MUB1, RAC1, RAS1, RAS2

Further genes annotated to more specific terms (41):
BUD2, CAALFM_C703480WA, NIP100, SPA2, RGD1, BEM1, BUD5, SEC3, INT1, CDC11, CCN1, STU2, BUD31, CRZ1, OSH3, AGE3, ARC18, CDC24, BUD6, CAALFM_C307770CA, RGA2, MYO5, ZDS1, KAR3, CHT3,
CAALFM_CR01070WA, OSH2, MEA1, RAX2, BUD14, HOF1, CAALFM_CR07190WA, KIN2, RHO2, CDC12, RGD3, MSB2, TPD3, OBPA, CDC42, DYN1
